# xeroderma pigmentosum group B

Organism: Homo sapiens
Source: Alliance of Genome Resources disease annotations
Evidence codes: IAGP association of genotype and phenotype; IEA electronic annotation

A xeroderma pigmentosum characterized by that has material basis in mutation in the ERCC3 gene on chromosome 2q14.

Associated genes (1):
- ERCC3 (ERCC excision repair 3, TFIIH core complex helicase subunit): implicated via orthology, IEA based on Ercc3 (Mmu) | implicated, IAGP

Identifier: DOID:0110850
Synonyms: xeroderma pigmentosum, complementation group B; XPB; XPBC
Parent terms: is a xeroderma pigmentosum
